# double-stranded telomeric DNA binding

Organism: Candida dubliniensis CD36
Source: Gene Ontology annotations
Aspect: molecular function
Evidence codes: IEA electronic annotation

Binding to double-stranded telomere-associated DNA.

Genes annotated directly (1):
- TBF1 (Tbf1p): enables, IEA

Identifier: GO:0003691
Parent terms: is a double-stranded DNA binding; is a telomeric repeat DNA binding
